GO term: nuclear pore organization
Species: Xenopus laevis
Database: Gene Ontology annotations
Description: A process that is carried out at the cellular level which results in the assembly, arrangement of constituent parts, or disassembly of the nuclear pore.
Identifier: GO:0006999
Synonyms: nuclear pore organisation
Parent terms: is a nucleus organization; is a protein-containing complex organization
Child terms with annotated genes: nuclear pore complex assembly (2)
Aspect: biological process
Evidence codes: ISS sequence or structural similarity

Genes annotated directly (2):
- seh1l.S (SEH1 like nucleoporin S homeolog): acts upstream of or within, ISS
- seh1l.L (SEH1 like nucleoporin L homeolog): acts upstream of or within, ISS

Shown not to apply (1):
- tpr.S (translocated promoter region, nuclear basket protein S homeolog): acts upstream of or within, ISS

Further genes annotated to more specific terms (2):
- nup153.L (nucleoporin 153kDa L homeolog)
- nup93.L (nucleoporin 93kDa L homeolog)
